Organism: Mus musculus
Source: MSigDB 2026.2.Mm, GO cellular component

Members (117):
Igfbp3, Ezh2, H2az1, Tasor, Rnf2, Wdr76, Asb7, Dnmt3a, Uhrf2, Dnmt3b, Dnmt3l, Pphln1, Aldoa, Chrac1, Incenp, H2al1a, Sall4, H1f3, H1f5, Tnks1bp1, H2al1b, Sumo1, Cbx3, Hells, H1f2,
Baz1b, Smarcad1, Rrp1b, Mbd2, Cenpb, Morc2b, Bend3, Vdr, Bmi1, Suz12, Lrwd1, H1f4, Cbx7, Zfp512, Kdm4c, Phc1, Snai1, Suv39h2, Hdac1, Tcp1, Hsf1, Cfdp1, Rrp8, Satb1, Psip1,
Kmt5c, Pcgf2, Esco2, Ddx6, Ikzf1, Smarca5, Mphosph8, Mbd1, Eme1, Trim28, Phc2, H2al1e, Zfp512b, H2al2a, Mecp2, Chd5, Morc2a, Zfp57, Nop53, Sirt6, Kdm4a, Hmga1, Sirt2, Ncapd3, H2al1m,
Suv39h1, Flywch1, Top2b, Cdkn2a, Cenpc1, Orc2, Uhrf1, Baz1a, H2al1n, Daxx, Cbx5, Cbx2, Ring1, Cbx1, Foxc1, Hmga2, Cdkn2b, Kdm4b, G2e3, H2al1o, Kdm4d, A1cf, H3f4, Pole3, H2al1k,
Baz2a, Hdac2, Anapc7, Cbx8, Ezh1, Mbd3, Dnmt1, Sirt1, Sall1, Cenpa, Cbx6, Atrx, H2al1j, Eed, Zfp618, Macroh2a1, Uba1

Gene list: GOCC_HETEROCHROMATIN
heterochromatin
Exact source: GO:0000792
